autosomal dominant nonsyndromic deafness 84
Xenopus tropicalis, Alliance of Genome Resources disease annotations

An autosomal dominant nonsyndromic deafness characterized by bilateral, progressive sensorineural hearing loss with variable onset and audiogram shape that has material basis in heterozygous mutation in the ATP11A gene on chromosome 13q34.

Identifier: DOID:0070604
Synonyms: autosomal dominant deafness 84; DFNA84; HEARING LOSS, AUTOSOMAL DOMINANT 84
Parent terms: is a autosomal dominant nonsyndromic deafness
Evidence codes: IEA electronic annotation

Associated genes (1):
- atp11a (ATPase, class VI, type 11A): implicated via orthology, IEA based on ATP11A (Hsa)
